# CCR4-NOT complex

Organism: Candidozyma auris
Source: Gene Ontology annotations
Aspect: cellular component
Evidence codes: IEA electronic annotation

The Ccr4-Not complex is an eukaryotically conserved deadenylase that can initiate cytoplasmic mRNA decay, and reduce translation by releasing poly(A)-binding protein (Pab1/PABPC1). Ccr4-Not contains seven core subunits, including two poly(A)-specific exonucleases, Ccr4/CNOT6/CNOT6L and Caf1/Pop2/CNOT7/CNOT8.

Genes annotated directly: part of, IEA (7):
- B9J08_003617
- B9J08_002888
- B9J08_003008
- B9J08_000933
- B9J08_003870
- B9J08_002590
- B9J08_002649

Identifier: GO:0030014
Parent terms: is a intracellular protein-containing complex
